# MXI1 GM12878 HG19

Organism: Homo sapiens
Source: ChEA3, ENCODE ChIP-seq library
Content: genes bound by the factor in one ENCODE ChIP-seq experiment

Putative targets (1826):
AARS2 ABCA17P ABCA2 ABCA7 ABCD3 ABCF3 ABHD1 ABHD12 ABHD17A ABHD2 ABHD8 ABTB1 ACAD10 ACAD11 ACAD9 ACADS ACADVL ACBD3 ACBD7 ACKR3 ACOT13 ACP2 ACRBP ACSF2 ACSL4
ACY3 ADAM28 ADAP1 ADAT3 ADCK5 ADH5 ADIPOR2 ADRM1 ADSL AFF3 AFG2A AGAP11 AGFG1 AGPAT4 AGTPBP1 AHCYL1 AICDA AIFM2 AIMP2 AKAP10 AKAP17A AKAP8L AKR1B15 ALAD ALAS1
ALDH4A1 ALDOA ALG10B ALG12 ALG3 ALKBH1 ALKBH2 ALS2 AMOT ANGPTL6 ANKHD1 ANKHD1-EIF4EBP3 ANKRD13C ANKRD13C-DT ANKRD26 ANKRD33B ANKRD44 ANKS1A ANKS6 ANKZF1 ANO8 ANO9 ANTXR2 ANXA5 ANXA6
AOAH AP2A2 AP5M1 AP5Z1 APBB3 APEH APOBEC3B APOBEC4 APOL1 APOO APOOL APTX ARAP2 AREL1 ARF3 ARF4 ARF5 ARFGAP1 ARFIP2 ARHGAP21 ARHGAP30 ARHGAP4 ARHGAP45 ARHGAP5-AS1 ARHGDIB
ARHGEF12 ARHGEF18 ARL1 ARL13B ARL4A ARL4D ARL5A ARL6IP6 ARMC2 ARMC3 ARNT ARPC1A ARRB2 ARSG ASB6 ASCC2 ASPH ATF6B ATF7 ATG10 ATG4B ATG4D ATP13A2 ATP1A1-AS1 ATP2B4
ATP5F1D ATP5MC1 ATP5PD ATP6V0C ATP6V1C1 ATP6V1H ATRN ATXN7 AVEN AVL9 AVPI1 AXIN1 B3GAT3 B3GNT2 B3GNT7 B3GNT9 B4GALNT1 B4GALT7 B9D2 BAIAP2L1 BANK1 BASP1 BBS12 BBS7 BCAS2
BCL2L12 BCL3 BDH2 BICRA BIN2 BIN3 BLCAP BLOC1S3 BMS1P4 BNIP3 BOD1L1 BORCS8 BORCS8-MEF2B BPGM BPHL BPNT1 BRD7 BRF2 BRIP1 BRK1 BRMS1L BSG BST2 BTBD10 BTBD18
BTBD3 BTBD6 BTD BTF3 BTF3L4 BTG1 BUD23 C1D C1GALT1 C1QBP C2CD4A C3AR1 CADPS2 CALCOCO1 CALR CALU CAMK2D CANT1 CAPN10 CAPZA2 CARD16 CARMIL2 CARMIL3 CARS1 CASTOR1
CASTOR3P CATSPER2P1 CBLL1 CBX5 CBY2 CC2D1A CCDC102B CCDC121 CCDC124 CCDC127 CCDC148 CCDC159 CCDC191 CCDC24 CCDC34 CCDC39 CCDC40 CCDC7 CCDC71 CCDC71L CCDC77 CCDC87 CCDC88A CCDC9 CCL5
CCM2 CCNF CCNI2 CCNT2 CCR1 CCZ1B CD151 CD1D CD302 CD38 CD68 CD79B CD96 CD99L2 CDC14A CDC20B CDC27 CDC6 CDCA2 CDCA4 CDCA7L CDH15 CDH24 CDK5RAP1 CDK5RAP3
CDK7 CDKL3 CDKN2AIP CENPA CENPE CENPL CEP170 CEP20 CEP290 CEP72 CERK CERS5 CERS6 CES2 CETN2 CETN3 CFAP184 CFAP251 CFAP263 CFAP43 CFAP53 CFAP58 CFAP70 CFAP97 CFL1P1
CFP CHAF1B CHCHD3 CHCHD4 CHERP CHIC1 CHM CHMP7 CHST14 CHTF18 CIMAP1C CISH CKAP2L CLASP2 CLCN5 CLEC16A CLEC17A CLIC4 CLK2 CLNK CLP1 CLTA CLTB CMC1 CNDP2
CNNM3 CNNM4 CNPY4 COA3 COA4 COA5 COIL COMMD2 COMMD3 COMMD3-BMI1 COMMD8 COMMD9 COMT COPB2 COPE COPS5 COPS9 COQ10B CORO1B COX17 COX4I1 COX7B COX8A CPOX CPSF2
CPSF4 CPTP CR1L CRACR2B CRLF2 CRNDE CRY1 CRYBB2P1 CRYM CRYZ CSNK1D CSNK2A1 CSRP1 CST3 CTBS CTDSP2 CTSC CTSO CTU1 CTXN1 CUL9 CWC15 CWF19L1 CXADR CXCR3
CYB561 CYB5R2 CYB5R5 CYSLTR1 CYTH2 CYTH4 DARS2 DAZAP2 DBT DCAF16 DCAF7 DCDC1 DCTN3 DCTPP1 DCUN1D2 DDA1 DDB1 DDOST DDX31 DDX54 DDX59 DECR2 DELE1 DENR DEPDC1B
DERL3 DESI1 DFFA DGAT1 DGCR6 DGCR6L DGCR8 DGUOK DHDDS DHDH DHRS1 DHRS11 DHX35 DHX8 DICER1 DIDO1 DIS3 DISP2 DLEC1 DMAC2 DNAAF1 DNAH6 DNAH7 DNAJB9 DNAJC13
DNAJC18 DNAJC19 DNAJC24 DNAJC28 DNAJC8 DNAL1 DNASE2 DOLPP1 DPAGT1 DPCD DPH6 DPP4 DRAM2 DRC2 DRG1 DSCC1 DTNA DTX3L DTYMK DUS2 DUSP18 DXO DYNLT3 DYRK1A E2F1
E2F2 E2F5 E4F1 EBP ECHDC2 EDA2R EDC3 EEA1 EEF1DP3 EEPD1 EFCAB6 EFCAB7 EFNA4 EHD3 EID1 EID2 EID3 EIF1B EIF1B-AS1 EIF2A EIF2AK3 EIF3E EIF3G EIF3H EIF3J
EIF4EBP3 EIF5B ELAPOR1 ELMO2 ELOC ELOF1 ELP1 EMC6 EMC8 EMG1 EMILIN2 EML1 EML2 ENDOD1 ENO1 ENO2 ENO4 ENOX2 ENTREP3 EPM2AIP1 ERCC6L ERGIC3 ERI3 ERRFI1 ESCO2
ESR1 ESYT1 ETFRF1 EVI2A EXD2 EXD3 EXO1 EXOC1 EXOC5 EXOC6B EXOSC2 EXOSC3 EXOSC7 EYA3 FADS2 FAM120B FAM151B FAM171B FAM174B FAM234B FAM47E FAM66B FAM86EP FAM86FP FAM89B
FANCE FANCF FARSB FAU FBXL15 FBXL20 FBXO28 FBXO34 FBXW2 FBXW9 FCF1 FECH FEM1A FEZ1 FGF9 FGFR1OP2 FH FHAD1 FHIP2B FIBP FIGNL1 FKBP1A FKBP1A-SDCBP2 FKTN FLAD1
FLCN FLVCR1 FOS FOSL1 FOXJ1 FOXK1 FPGS FRG1 FRMD6-AS1 FRMD8 FRYL FTCDNL1 FTH1 FTO FUNDC1 FXR1 FXR2 FYRD1 GADD45GIP1 GALNT12 GALNT6 GAPDH GARS1 GAS2L3 GATA3
GATB GBF1 GBP6 GCC2 GCDH GCHFR GCN1 GEMIN4 GFER GFUS GGH GHDC GHRL GINS4 GIT2 GK5 GLI4 GLRA1 GLTP GMDS GMFG GNAS-AS1 GNPTAB GOLGA1 GOLT1B
GON4L GOSR2 GOT1 GPAM GPATCH4 GPATCH8 GPN3 GPR171 GPR18 GPR180 GPR55 GPS1 GRHL1 GRHPR GRPEL2 GSTM4 GSTZ1 GTF2A1 GTF2B GTF2E1 GTF2H2C GTF2H2C_2 GTF3C5 GUCY1B1 GUSB
GUSBP1 H2AC25 H2BC10 H2BC15 H3-3A H3-3B H3P6 HABP4 HACD3 HAPLN3 HDAC2 HEATR1 HEATR5B HECA HES4 HES6 HINFP HINT2 HIRIP3 HLA-DRB5 HLA-E HLF HMGCR HMGN5 HMOX1
HNRNPA1L2 HNRNPA3 HNRNPH1 HNRNPUL1 HOTAIRM1 HP1BP3 HS2ST1 HSD17B11 HSD17B7P2 HSP90AB1 HSPE1 HSPE1-MOB4 HTATSF1 IBTK ICAM3 IDH2 IDH3G IDI1 IDUA IER3 IFI44L IFI6 IFNAR1 IFT122 IFT172
IFT20 IFT25 IFT43 IFT56 IFT81 IK IL12RB1 IL18BP IL2RB IL4I1 IL6R ILDR1 IMPA1 IMPDH1 ING4 INGX INKA2 INO80 INO80B INO80B-WBP1 INPP5B INTS3 INTS6L INTS8 IPO8
IQCC IQCH IQUB IRS2 ISCU ISY1 ISY1-RAB43 ITGA3 JADE3 JAG1 JAM3 JAML JMY JRKL KAT2A KATNA1 KBTBD6 KBTBD7 KCNJ2-AS1 KCNK5 KCNN3 KCTD11 KCTD12 KCTD13 KCTD17
KDM4D KDM5B KHDC1 KIAA0825 KIAA1143 KIAA1958 KIF15 KIF18B KIF1C KIF27 KIF4A KIF9 KIFAP3 KLC4 KLHDC1 KLHL17 KLHL18 KLHL2 KLHL23 KLHL26 KLHL28 KLHL32 KLHL9 KMT5A KPNA4
KPNB1 KPTN KRABD4 KRIT1 KYAT1 KYAT3 LAMTOR1 LAMTOR3 LANCL1 LARS2 LATS2 LCA5 LCMT2 LETM1 LGALS8-AS1 LHFPL1 LHX2 LIAS LIG1 LINC00336 LINC00494 LINC01530 LIPH LLPH LMAN2L
LMTK2 LONP1 LPCAT4 LRIG2 LRPPRC LRRC25 LRRC27 LRRC34 LRRC42 LRRC70 LRRC8A LSM3 LSM7 LSR LTV1 LY9 M6PR MAD1L1 MAGED1 MAGEH1 MAGOH MALT1 MANEAL MAP3K14 MAP3K7
MAPDA MAPK11 MAPK8IP3 MAPKAPK3 MARCHF2 MARCKSL1 MARF1 MARVELD2 MATCAP1 MBD6 MBOAT1 MCFD2 MCM2 MCOLN1 MEAF6 MECR MED18 MED22 MED27 MED28 MED31 MED7 MEF2B MEGF9 MELK
MELTF METTL14 METTL21A METTL27 METTL2A METTL2B METTL4 METTL5 MFAP1 MID1IP1 MIF4GD MIR100HG MIR1469 MIR3180-4 MIR3655 MIR4437 MIR4453 MIR449C MIR4519 MIR4647 MIR4651 MIR4665 MIR4710 MIR611 MIR639
MIR718 MIS18A MKRN1 MLF2 MLH1 MMAA MMAB MMACHC MNDA MNS1 MOB1B MOB3B MOCOS MOCS3 MOK MON1B MORC2-AS1 MORN1 MOV10 MPG MPHOSPH6 MPHOSPH8 MPST MREG MRI1
MRM1 MROCKI MRPL11 MRPL15 MRPL20 MRPL22 MRPL24 MRPL43 MRPL45 MRPL45P2 MRPL47 MRPL49 MRPL50 MRPL52 MRPL9 MRPS14 MRPS17 MRPS18A MRPS27 MRPS28 MRPS31 MS4A1 MSH2 MSI2 MSRB1
MT1X MTERF1 MTFR1 MTFR2 MTHFD1 MTHFSD MTM1 MTMR10 MTMR14 MTMR8 MYCL MYO6 MYO9A NAA35 NAA60 NABP1 NAGPA NAPB NAT9 NAXE NBEAL1 NBEAL2 NCALD NCKAP1L NDC80
NDFIP1 NDRG3 NDUFA13 NDUFA2 NDUFA3 NDUFAF1 NDUFAF4 NDUFB10 NDUFB3 NDUFS8 NDUFV1 NDUFV3 NECAP1 NEK10 NEK2 NEK9 NELFA NELFB NEMF NEMP1 NEU3 NEURL3 NF1 NFE2L1 NFE2L3
NFIL3 NFS1 NGLY1 NHLRC2 NHLRC3 NHLRC4 NIBAN1 NIBAN3 NIF3L1 NIPSNAP3B NISCH NKAP NLN NLRP1 NMD3 NME5 NME9 NMI NOC3L NOC4L NOL3 NOL6 NOL8 NOL9 NOP14
NOP53 NOP56 NOSIP NOTCH1 NOTCH2NLA NPC2 NPHP4 NPLOC4 NPM3 NPSR1-AS1 NR1D1 NRARP NSG2 NSMCE1 NSMF NSUN3 NSUN5 NSUN5P1 NTAQ1 NTHL1 NTN3 NUDT14 NUDT18 NUDT21 NUFIP1
NUMA1 NUP214 NUP43 NUP50 NUP93 NXF1 NXPE3 OAS3 OAT OAZ1 ODF2L OFD1 OGDHL OR2L13 ORAI3 ORC1 ORC3 ORMDL3 OSBPL7 OSR2 OSTM1 OXCT1 OXR1 OXSM P2RY10
P2RY11 P2RY8 PABIR1 PABIR2 PABPC1L PAF1 PAG1 PAK1IP1 PARK7 PARP16 PCCA PCIF1 PCLAF PDCD1 PDCD11 PDCL3 PDE12 PDE4A PDK3 PDLIM1 PDLIM2 PDLIM7 PDS5A PDSS2 PDXDC2P
PDXP PDZD11 PECR PEMT PET117 PEX11A PEX12 PEX13 PFDN1 PFDN4 PGAM1 PGBD1 PGM2 PGM3 PGS1 PHB2 PHF14 PHF21A PHKG2 PHRF1 PI4KA PICK1 PIGL PIGM PIGN
PIGQ PIGX PIK3R4 PIK3R5 PIK3R6 PIKFYVE PIP4K2A PIP4P2 PIR PISD PITPNB PJA2 PKD2L2 PKN2 PLA2G15 PLAC8 PLCG1 PLCG2 PLCL2 PLCXD1 PLEKHA1 PLEKHF2 PLEKHM2 PLEKHM3 PLK1
PLS1 PLXNB2 PLXNC1 PML PMS2P3 PMS2P5 PNPT1 POFUT1 POLA1 POLB POLDIP2 POLE2 POLE4 POLR1E POLR2C POLR2J4 POLR2M POLR3GL POLR3K POM121C POMT2 POP1 POP4 POR PPAN
PPAN-P2RY11 PPARD PPIH PPM1F PPM1M PPP1CB PPP1CC PPP1R13B PPP1R37 PPP2CA PPP2R3B PPP3CA PQBP1 PRDX2 PRDX3 PRELID3A PREP PRICKLE2 PRKCA PRKCD PRKCE PRKCSH PRKN PRMT3 PRORSD1P
PRPF38A PRR14 PRR5-ARHGAP8 PRRT3 PSMA6 PSMB7 PSMC5 PSMD6 PSTPIP2 PTGR2 PTK2 PTPMT1 PTPN6 PUS7L PXMP4 PYCR2 PYGO2 QSOX1 R3HDM4 RAB11A RAB11FIP1 RAB20 RAB27A RAB39A RAB3IP
RAB40B RAB4A RAB6A RAB8A RABGGTA RABGGTB RAD51AP1 RAD52 RAET1K RALGAPB RALGPS1 RANBP2 RARA RARS1 RARS2 RASA1 RASAL1 RASAL2 RASL11B RBBP9 RBM17 RBM48 RBMX2 RBMXL1 RC3H2
RCBTB1 RDM1 RECQL4 REL RENBP REXO2 RFC4 RFC5 RFT1 RFX2 RHBDD2 RHEBL1 RHOC RHOT2 RIGI RILPL2 RINT1 RIOK1 RIPK2 RIPOR2 RMDN3 RMI2 RNASE6 RNASEH2A RNASEK
RNF103-CHMP3 RNF121 RNF123 RNF130 RNF139 RNF144A RNF181 RNF20 RNF8 RNFT1 RNFT2 RNGTT RNU11 ROCK1 ROGDI RP9 RPA2 RPAIN RPAP3 RPL13A RPL13AP5 RPL19 RPL21 RPL21P28 RPL36AL
RPL37A RPL39 RPL41 RPL7A RPL7L1 RPRD1B RPS15 RPS16 RPS27 RPS6 RPS6KA4 RPS6KA5 RPS6KB2 RPS7 RRAGC RRM2B RRN3 RRP7A RRP7BP RSL1D1 RSL24D1 RSRC2 RTL8C RTN3 RTN4IP1
RUBCN RUBCNL RUFY4 RWDD1 RWDD3 SAT1 SAT2 SBF1 SBNO2 SCAF1 SCAND2P SDCBP SDHC SEC24C SEC61A2 SEH1L SELENOW SEMA6A SEMA7A SENP5 SEPTIN7P2 SEPTIN8 SERAC1 SERGEF SERPINB8
SESN2 SETD1B SETD6 SF3B1 SH2D2A SH3BGR SHARPIN SHCBP1 SHKBP1 SHMT1 SHPRH SIGLEC17P SIL1 SIRT2 SKA1 SKA3 SKAP1 SKIC3 SLAIN2 SLAMF8 SLC10A3 SLC12A2 SLC14A2 SLC15A4 SLC16A1
SLC16A14 SLC19A1 SLC1A1 SLC20A1 SLC22A5 SLC25A10 SLC25A11 SLC25A4 SLC25A46 SLC27A2 SLC27A4 SLC29A1 SLC30A6 SLC30A9 SLC31A2 SLC35A3 SLC35G1 SLC37A3 SLC38A6 SLC39A11 SLC39A14 SLC4A11 SLC4A8 SLC50A1 SLC5A6
SLC60A2 SLC9B1 SLF1 SLIRP SLMAP SLTM SLU7 SLX9 SMAD5-AS1 SMC4 SMCHD1 SMG8 SMIM11 SMPD1 SMTN SMUG1 SMURF2 SNAPC2 SNAPC5 SNAPIN SND1 SNF8 SNHG7 SNHG8 SNIP1
SNORA17A SNORA50C SNORA57 SNORD17 SNORD18B SNRK SNRNP200 SNRNP48 SNX1 SNX14 SNX18 SNX19 SNX22 SNX29 SNX9 SOCS3 SOCS4 SPA17 SPAG8 SPAG9 SPATA2 SPATA20 SPATA6 SPATA7 SPATS2
SPECC1 SPEF2 SPIDR SPIN2B SPOPL SPPL2B SPR SPRY4 SPSB1 SPSB3 SQOR SRF SRP14 SRRM3 SRSF1 SS18L2 SSBP1 SSBP2 SSH2 ST13 ST3GAL3 ST7-OT4 STAG1 STAG3L4 STAP2
STARD10 STARD5 STIL STK11IP STK16 STK32C STOML2 STRAP STX10 SUGT1 SULF2 SUMF2 SUMO3 SURF2 SUV39H1 SWI5 SWSAP1 SYAP1 SYCE2 SYK SZT2 TAF15 TAF2 TAF3 TAF9B
TALDO1 TAPT1 TASP1 TBC1D10C TBC1D13 TBC1D14 TBC1D19 TBC1D22B TBC1D23 TBC1D5 TBC1D9B TBCCD1 TBCE TBCEL TBL2 TBL3 TBX21 TCEA1 TCEANC TCEANC2 TCTN2 TEC TECPR1 TECR TEKT1
TELO2 TEN1 TEN1-CDK3 TEX10 THADA THAP11 THAP3 THAP5 THAP7 THOC2 THOC5 THOP1 THSD1P1 THYN1 TICAM1 TIGD4 TIMM10B TIMM17A TIMMDC1 TIPARP TIPARP-AS1 TIPIN TJAP1 TK1 TKFC
TLE4 TLNRD1 TM2D1 TM2D2 TM7SF3 TMCO1 TMCO4 TMED3 TMEM106B TMEM115 TMEM120A TMEM126A TMEM135 TMEM141 TMEM14A TMEM14C TMEM161A TMEM164 TMEM167A TMEM169 TMEM183A TMEM183BP TMEM185B TMEM208 TMEM232
TMEM25 TMEM35B TMEM39A TMEM43 TMEM51 TMEM68 TMEM70 TMEM9 TMEM97 TMPPE TMTC3 TMTC4 TMX2 TMX2-CTNND1 TMX4 TNFAIP1 TNFRSF13B TNFRSF21 TNFSF10 TNFSF13 TNS2 TOB2P1 TOLLIP TOP3B TP73
TPCN2 TPH2 TPR TPT1 TRA2A TRAF2 TRAF3 TRAF3IP2-AS1 TRAFD1 TRAK2 TRAM2 TRAPPC2L TRIB1 TRIM21 TRIM56 TRIM61 TRIM62 TRIP12 TRIP4 TRIP6 TRMT10B TRMT44 TRMT6 TROAP TRPC4AP
TRPM7 TRUB1 TSC1 TSC22D3 TSEN54 TSLIG3A TSN TSPAN33 TSPYL2 TTC21B TTC31 TTC32 TTC38 TTC39B TTF1 TTLL10 TTLL13 TTLL5 TUBB2A TUBG2 TUBGCP4 TUFM TUT1 TWSG1 TXN2
TXNRD1 TYK2 TYW1 TYW5 UACA UAP1L1 UBA52 UBA7 UBAP2 UBE2D4 UBE2E2 UBE2G1 UBE2I UBE2V1 UBFD1 UBL4A UBQLN1 UBQLN2 UBTF UBXN8 UCHL3 UCHL5 UCK1 UCKL1 UFSP2
UGDH UNC45A UNC50 UPF3B UQCR11 UQCRFS1 UQCRH UQCRQ URB1 URGCP USP14 USP20 USP21 USP28 USP39 USP6NL UTP14A UTP15 UXS1 VCF2 VDAC3 VGF VIM VKORC1L1 VMA12
VPS11 VPS13A VPS13B VPS13D VPS25 VPS33B VPS35 VPS37B VPS37C VPS4B VPS8 VRK3 VTI1A VTRNA1-3 VWA3B VWA8 WASHC2A WASHC2C WDHD1 WDR17 WDR19 WDR24 WDR31 WDR33 WDR54
WDR55 WDR5B WDR70 WDR75 WDR76 WDR90 WDR93 WDSUB1 WIPF1 WNT5A WRAP73 XAB2 XPO7 XRCC1 XRCC3 XRCC4 XRCC5 YBEY YEATS2 YIF1B YIPF1 YIPF5 YJU2 YJU2B YKT6
YOD1 YPEL1 YTHDF3 ZBED8L ZBTB3 ZBTB33 ZBTB35 ZBTB39 ZBTB4 ZC3H10 ZC3H12D ZC3H13 ZC3H3 ZC3H7B ZC3HC1 ZC4H2 ZCCHC17 ZCCHC24 ZCCHC4 ZCCHC7 ZCCHC9 ZDBF2 ZDHHC1 ZDHHC15 ZDHHC24
ZFAND1 ZFAT ZFP2 ZFR ZKSCAN3 ZKSCAN4 ZKSCAN8 ZMAT5 ZMPSTE24 ZMYM1 ZMYND10 ZNF138 ZNF155 ZNF160 ZNF182 ZNF20 ZNF202 ZNF211 ZNF221 ZNF222 ZNF226 ZNF23 ZNF236 ZNF24 ZNF248
ZNF264 ZNF266 ZNF271P ZNF273 ZNF275 ZNF28 ZNF284 ZNF317 ZNF324B ZNF329 ZNF346 ZNF35 ZNF350 ZNF396 ZNF416 ZNF417 ZNF418 ZNF419 ZNF420 ZNF431 ZNF438 ZNF44 ZNF441 ZNF442 ZNF45
ZNF451 ZNF460 ZNF468 ZNF470 ZNF480 ZNF491 ZNF493 ZNF500 ZNF501 ZNF516 ZNF519 ZNF526 ZNF527 ZNF528 ZNF530 ZNF532 ZNF559-ZNF177 ZNF563 ZNF566 ZNF568 ZNF571 ZNF573 ZNF582 ZNF585A ZNF585B
ZNF586 ZNF589 ZNF594 ZNF600 ZNF610 ZNF614 ZNF619 ZNF621 ZNF627 ZNF628 ZNF629 ZNF630 ZNF639 ZNF660 ZNF671 ZNF680 ZNF687 ZNF700 ZNF709 ZNF714 ZNF724 ZNF738 ZNF74 ZNF749 ZNF76
ZNF763 ZNF764 ZNF771 ZNF773 ZNF777 ZNF808 ZNF81 ZNF813 ZNF829 ZNF83 ZNF837 ZNF845 ZNF875 ZNF890P ZNF91 ZNF92 ZNG1C ZNG1E ZNHIT2 ZNHIT3 ZRANB3 ZSCAN16 ZSCAN21 ZSCAN30 ZSWIM1
ZSWIM2
